mirror movements 2
Homo sapiens, Rat Genome Database disease ontology annotations

A congenital mirror movement disorder that has material basis in heterozygous mutation in the RAD51 gene on chromosome 15q15.

Identifier: DOID:0070637
Synonyms: MRMV2
Parent terms: is a autosomal dominant disease; is a congenital mirror movement disorder; is a Dyskinesias
Evidence codes: IAGP association of genotype and phenotype

Genes annotated directly (1):
- RAD51 (RAD51 recombinase): IAGP from ClinVar; IAGP from OMIM; IAGP from ClinVar PMID:21242494; 2 more
